Organism: Mus musculus
Source: CellMarker 2.0
Tissue: Dorsal root ganglion
Condition: normal

Marker genes (1):
- Mpz (myelin protein zero): experiment (PMID 33692491)

Cell type: Schwann cell, Dorsal root ganglion
Cell Ontology: CL:0002573
Papers: Single-cell transcriptomic analysis of somatosensory neurons uncovers temporal development of neuropathic pain. Cell research 2021 (PMID 33692491)
